Gene list: MP_INCREASED_THYROTROPH_CELL_NUMBER
Species: Mus musculus
Database: MSigDB 2026.2.Mm, Mammalian Phenotype Ontology
Description: greater number of an anterior pituitary cell that produces thyroid-stimulating hormone
Exact source: MP:0008337

Members (6):
Fshr, Drd2, Cga, Thrb, Tshr, Pax8
